nuclear membrane
Rattus norvegicus, Gene Ontology annotations

Either of the lipid bilayers that surround the nucleus and form the nuclear envelope; excludes the intermembrane space.

Identifier: GO:0031965
Parent terms: is a organelle membrane; part of nuclear envelope
Child terms with annotated genes: nuclear inner membrane (54); nuclear outer membrane (33)
Aspect: cellular component
Evidence codes: EXP inferred from experiment; IBA biological aspect of ancestor; IDA direct assay; IEA electronic annotation; ISO sequence orthology; ISS sequence or structural similarity

Genes annotated directly (49):
- Nrm (nurim): is active in, IBA | located in, ISO
- Pak1 (p21 (RAC1) activated kinase 1): located in, IDA PMID:14670848
- Tmem18 (transmembrane protein 18): is active in, IBA | located in, ISS; IEA; ISO
- Nup62 (nucleoporin 62): located in, IDA PMID:16371587; IEA; ISO
- Tor1aip1 (torsin 1A interacting protein 1): is active in, IBA | located in, IEA; ISO
- Akap6 (A-kinase anchoring protein 6): is active in, IBA | located in, IDA PMID:10413680; IEA; ISO
- Nup153 (nucleoporin 153): located in, IDA PMID:11839768; ISS; IEA; ISO
- Nrxn1 (neurexin 1): located in, ISS (part of hippocampal pyramidal neuron; part of neuronal cell body); ISO
- Ednra (endothelin receptor type A): located in, IDA PMID:12756260; IEA
- Prkg2 (protein kinase cGMP-dependent 2): located in, IDA PMID:18474265
- Tmem201 (transmembrane protein 201): is active in, IBA | located in, IEA; ISO
- Nutf2 (nuclear transport factor 2): located in, IDA PMID:9822603
- Cst3 (cystatin C): located in, IDA PMID:15872057
- Ptger3 (prostaglandin E receptor 3): located in, IDA PMID:10336471
- Cd38 (CD38 molecule): located in, IDA PMID:11733184
- Ptger4 (prostaglandin E receptor 4): located in, IDA PMID:10336471
- Nlrp6 (NLR family, pyrin domain containing 6): located in, EXP PMID:18413781; IEA
- Retsat (retinol saturase): located in, ISO; ISS PMID:15358783
- Nup50 (nucleoporin 50): located in, EXP PMID:10891499; ISS; IEA; ISO
- Syne1 (spectrin repeat containing nuclear envelope protein 1): located in, IDA PMID:23863972; ISO
- Nup35 (nucleoporin 35): located in, EXP PMID:15703211; IEA; ISS; ISO
- Ctnnb1 (catenin beta 1): located in, IDA (part of hippocampal neuron) PMID:12610652
- Nsf (N-ethylmaleimide sensitive factor, vesicle fusing ATPase): located in, IDA PMID:10913377
- Nup54 (nucleoporin 54): located in, EXP PMID:8707840; IEA
- Nup107 (nucleoporin 107): located in, IDA PMID:19167330; ISS; IEA; ISO
- Spata46 (spermatogenesis associated 46): is active in, IBA | located in, IEA; ISO
- Kpna2l1 (karyopherin subunit alpha 2 like 1): is active in, ISO
- Lmnb1 (lamin B1): located in, IDA PMID:16575512; IEA; ISO
- Nos1 (nitric oxide synthase 1): located in, IDA PMID:16387842
- Tmco5a (transmembrane and coiled-coil domains 5A): located in, EXP PMID:30632224; IEA
- Nos1ap (nitric oxide synthase 1 adaptor protein): colocalizes with, IDA (part of fetal cardiomyocyte) PMID:24665357
- Hpn (hepsin): colocalizes with, ISS | located in, ISO
- Kpna2 (karyopherin subunit alpha 2): is active in, ISO
- Vapa (VAMP associated protein A): located in, IDA PMID:24262037; IEA
- Gsto1 (glutathione S-transferase omega 1): located in, IDA PMID:11311527
- Nsmf (NMDA receptor synaptonuclear signaling and neuronal migration factor): located in, IDA PMID:21364755; IEA
- Nup98 (nucleoporin 98 and 96 precursor): located in, EXP PMID:10087256; IDA PMID:11839768; ISS; IEA; 1 more
- Maco1 (macoilin 1): is active in, IBA | located in, ISS; IEA; ISO
- Tpr (translocated promoter region, nuclear basket protein): located in, IDA PMID:11839768; ISS; IEA; ISO
- Phlpp1 (PH domain and leucine rich repeat protein phosphatase 1): located in, IDA PMID:20819118; IEA
- Hsd11b1 (hydroxysteroid 11-beta dehydrogenase 1): located in, IDA PMID:11250946
- Rasa1 (RAS p21 protein activator 1): located in, IDA PMID:1382416
- Ednrb (endothelin receptor type B): located in, IDA PMID:12756260; IEA
- Stau2 (staufen double-stranded RNA binding protein 2): located in, IDA PMID:15970630
- Npr1 (natriuretic peptide receptor 1): located in, IDA PMID:7552344
- Majin (membrane anchored junction protein): is active in, ISO
- Nudt1 (nudix hydrolase 1): located in, IDA PMID:11817101; IEA
- Terb2 (telomere repeat binding bouquet formation protein 2): is active in, IEA; ISO
- Apc (APC regulator of WNT signaling pathway): located in, IDA PMID:18042042

Genes annotated directly: located in, ISS; IEA; ISO (26):
- Ccnd1 (cyclin D1)
- Alox5 (arachidonate 5-lipoxygenase)
- Tmem97 (transmembrane protein 97)
- Tmem38a (transmembrane protein 38a)
- Ctdnep1 (CTD nuclear envelope phosphatase 1)
- Nat8f3 (N-acetyltransferase 8 (GCN5-related) family member 3)
- Nup93 (nucleoporin 93)
- Ltc4s (leukotriene C4 synthase)
- Ambp (alpha-1-microglobulin/bikunin precursor)
- Nup85 (nucleoporin 85)
- Sumo1 (small ubiquitin-like modifier 1)
- Adra1a (adrenoceptor alpha 1A)
- Clic1 (CLIC family member 1)
- Adra1b (adrenoceptor alpha 1B)
- Senp2 (SUMO specific peptidase 2)
- Gnaq (G protein subunit alpha q)
- Slc30a1 (solute carrier family 30 member 1)
- Tmem168 (transmembrane protein 168)
- Plcb1 (phospholipase C beta 1)
- Cdk4 (cyclin-dependent kinase 4)
- Zfp354c (zinc finger protein 354C)
- Bcl2l10 (Bcl2-like 10)
- Ccnd2 (cyclin D2)
- Alox5ap (arachidonate 5-lipoxygenase activating protein)
- Lypla1 (lysophospholipase 1)
- Tmem147 (transmembrane protein 147)

Genes annotated directly: located in, ISO (63):
Aaas, Ahctf1, Anxa4, Atp2a3, Brip1, C9orf72, Canx, Casc3, Ccni, Cers2, Cpne1, Cuedc2, Dhx37, Dmpk, Dnajb14, Dnajb2, Dusp2, Dux4, Emd, Epc1, Gch1, Gle1, Gpr3, Grk5, Hmga1,
Huwe1, Inpp4a, Ints2, Ipo5, Kdr, Klhdc2, Kpnb1, Lbr, Lmna, Lpin1, Mad2l1bp, Mrtfa, Mx1, Myo6, Nr4a1, Osbpl6, Pak5, Phf11, Plrg1, Pml, Qrich2, Rangap1, Rbmx2, Rnf6, Sdcbp,
Sephs1, Setbp1, Slc52a3, Smox, Syne2, Taf3, Tbc1d20, Tet1, Tmc6, Tmem53, Tmpo, Wdfy3, Zc3hc1

Genes annotated directly: located in, IEA; ISO (51):
Wtap, Ak9, Osbpl3, Nup205, Syne3, Sun2, Cemip, Ranbp2, Dnajb12, Cenpv, Dtx2, Rbm15, Nup133, Myorg, Nup210l, Stx1a, Clk1, Prickle1, Mcm3ap, Hax1, Lmnb2, Cmtm3, Habp4, Mad1l1, Tnrc18,
Pom121, Psen1, Bcl2, Fam169a, Phf20, Txlng, Rif1, Ndc1, Nup42, Nup155, Gtf3c3, Mindy3, Myof, Sun1, Tor1a, Lemd3, Osbpl8, Rtel1, Ebp, Cnep1r1, Scrn1, Trim27, Fzr1, Il15ra, Tmc8,
Gchfr

Genes annotated directly: located in, IEA (18):
Nup210, LOC120102380, Ptpn2, Tor1b, Pafah1b1, Erbin, Nup58, Mtdh, Mgst2, Bcl2l1, Dnajc1, Disp3, Egfr, Slc22a3, Dtl, Shisa5, Tmem176b, Ei24

Genes annotated directly: located in, ISS; IEA (6):
- Brox (BRO1 domain and CAAX motif containing)
- Cept1 (choline/ethanolamine phosphotransferase 1)
- Noc4l (nucleolar complex associated 4 homolog)
- Ptgds (prostaglandin D2 synthase)
- Ruvbl1 (RuvB-like AAA ATPase 1)
- Sort1 (sortilin 1)

Genes annotated directly: located in, ISS; ISO (4):
Spast Aqp1 Repin1 Plpp6

Further genes annotated to more specific terms (56):
Nav3 Smad1 Tmem109 Cptp ENSRNOG00000064148 Eno1 Cav2 Tra2b Spag4 Grm5 Snca Ugt2b34l1 Lemd2 Psen2 Slc75a1 Arl6ip6 Itprip Tmem120b Atp1b4 Itpr1 Ptgs2 Nemp1 Tmem120a Unc50 Zmpste24
Smpd4 Sun5 Sigmar1 Rnf13 Fam209a Iffo1 Sirt1 Clmn Nemp2 Terb1 Lrpprc AABR07021955.1 Tmem43 Sun3 Syne4 Trappc2 Itpr3 Kash5 Smad3 Dpy19l2 Ghrhr Get4 Tmx4 Ifi27 P2rx6
Bok Ern1 Nutf2l1 Dhcr7 Nucb2 Kcnh1
